# increased protein localization to chromatin at promoter

Organism: Schizosaccharomyces pombe
Source: PomBase single-locus phenotype annotations

A cell phenotype observed in the vegetative growth phase of the life cycle in which the localization of a protein to chromatin at one or more specific promoter elements is increased.

Genes whose perturbation gives this phenotype (5):
- cha4 (transcription factor Cha4): cha4delta (deletion, Chromatin immunoprecipitation experiment) PMID:20404084
- csk1 (cyclin-dependent kinase-activating kinase Csk1): csk1delta (deletion, Chromatin immunoprecipitation experiment) PMID:23231582
- lsd1 (histone demethylase SWIRM1): lsd1delta (deletion, Chromatin immunoprecipitation experiment) PMID:17434129
- oca2 (serine/threonine protein kinase Oca2): oca2delta (deletion, Chromatin immunoprecipitation experiment) PMID:20404084
- sep1 (DNA-binding forkhead transcription factor Sep1): sep1delta (deletion, Chromatin immunoprecipitation experiment) PMID:21098635

Identifier: FYPO:0007506
Synonyms: increased protein localisation to chromatin at promoter; increased protein localization to chromatin at promoter during vegetative growth
Parent terms: is a increased protein localization to chromatin during vegetative growth
